# D-ribulose-phosphate 3-epimerase activity

Organism: Canis lupus familiaris
Source: Gene Ontology annotations
Aspect: molecular function
Evidence codes: IBA biological aspect of ancestor; IEA electronic annotation

Catalysis of the reaction: D-ribulose 5-phosphate = D-xylulose 5-phosphate.

Genes annotated directly (1):
- RPE (ribulose-5-phosphate-3-epimerase): enables, IEA; IBA

Identifier: GO:0004750
Parent terms: is a racemase and epimerase activity, acting on carbohydrates and derivatives
